Disease: Chronic Active EBV Infection of T-and NK-Cell Type, Systemic Form
Species: Homo sapiens
Database: DisGeNET, all sources
UMLS: C4289792
Class: Disease or Syndrome

Score below 0.1, mostly text-mined (22):
PDLIM7, IL10, FAS, ATR, CD14, CDH9, DDX3X, FCGR1A, IFNG, JAK3, SH2D1A, PRF1, STXBP2, TIA1, TP53, KMT2D, RIPK2, PLK2, ACSBG1, FOXP3, HHAT, RAPH1
